fucosidase activity
Xenopus tropicalis, Gene Ontology annotations

Catalysis of the hydrolysis of fucosyl compounds, substances containing a group derived from a cyclic form of fucose or a fucose derivative.

Identifier: GO:0015928
Parent terms: is a hydrolase activity, hydrolyzing O-glycosyl compounds
Child terms with annotated genes: alpha-L-fucosidase activity (2)
Aspect: molecular function
Evidence codes: IEA electronic annotation

Genes annotated directly (2):
- fuca1 (alpha-L-fucosidase 1): enables, IEA
- fuca2 (alpha-L-fucosidase 2): enables, IEA
